Organism: Rattus norvegicus
Source: Rat Genome Database disease ontology annotations
Further genes annotated only to more specific terms: 6277
Evidence codes: IDA direct assay; ISO sequence orthology

Genes annotated directly (15):
- Fas (Fas cell surface death receptor): ISO from CTD PMID:15877736
- Serpine1 (serpin family E member 1): treatment, IDA PMID:20539915
- Nup98 (nucleoporin 98 and 96 precursor): ISO from CTD PMID:39788167
- Slc4a1 (solute carrier family 4 member 1 (Diego blood group)): ISO from CTD PMID:8343110
- Klf1 (KLF transcription factor 1): ISO from CTD PMID:20676099
- Igf2bp1 (insulin-like growth factor 2 mRNA binding protein 1): ISO from CTD PMID:38866309
- Gstp1 (glutathione S-transferase pi 1): susceptibility, ISO PMID:18540691
- Gar1 (GAR1 ribonucleoprotein): ISO from CTD PMID:22299032
- Bcl2l1 (Bcl2-like 1): severity, ISO PMID:12111784
- Mtr (5-methyltetrahydrofolate-homocysteine methyltransferase): ISO from CTD PMID:19159907
- Alad (aminolevulinate dehydratase): ISO from CTD PMID:24631795
- Mthfr (methylenetetrahydrofolate reductase): ISO from CTD PMID:19159907
- Hoxd13 (homeo box D13): ISO from CTD PMID:39788167
- Brca2 (BRCA2, DNA repair associated): ISO PMID:16859999
- Xk (X-linked Kx blood group antigen, Kell and VPS13A binding protein): ISO from CTD PMID:8004674; ISO PMID:8004674

Shown not to apply (1):
Ugt1a1

Disease: hematopoietic system disease
A disease of anatomical entity that has material basis in hematopoietic cells.
Identifier: DOID:74
Synonyms: Blood Disease; blood diseases; blood disorder; blood dyscrasia; disease of haematopoietic system; disease of hematopoietic system
Parent terms: is a disease of anatomical entity; is a Hemic and Lymphatic Diseases
Child terms with annotated genes: Kabuki syndrome (8); pancytopenia (43); blood coagulation disease (562); anemia (577); bone marrow disease (487); blood protein disease (310); polycythemia (30); BOCKENHEIMER SYNDROME (1); Familial Macrocytosis (1); Transfusion Reaction (1); Elevated Adenosine Triphosphate of Erythrocytes (1); polyagglutination (4); Hematologic Neoplasms (5795); acanthocytosis (5); leukocyte disease (558)
